Organism: Homo sapiens
Source: Human Protein Atlas (part 1 of 2)

Genes (927):
- GFI1B: (group enriched, 195.8 nTPM)
- GPR183: (immune cell enhanced, 1054.3 nTPM)
- ADAM19: (group enriched, 128.7 nTPM)
- PARD3 (par-3 family cell polarity regulator): (immune cell enriched, 9.6 nTPM)
- CTNNA2: (immune cell enriched, 55.7 nTPM)
- CHML (CHM like Rab escort protein): (immune cell enhanced, 1.1 nTPM)
- AAMDC: (immune cell enhanced, 144.6 nTPM)
- MAP7D2: (immune cell enriched, 3.0 nTPM)
- LYRM1: (immune cell enhanced, 155.4 nTPM)
- CD200R1: (immune cell enriched, 235.9 nTPM)
- DSG2 (desmoglein 2): (immune cell enriched, 8.7 nTPM)
- PLIN2: (group enriched, 777.5 nTPM)
- CAPG: (group enriched, 1142.1 nTPM)
- PALLD: (immune cell enhanced, 13.9 nTPM)
- LDLR: (immune cell enriched, 46.2 nTPM)
- ADGRE3 (adhesion G protein-coupled receptor E3): (group enriched, 282.8 nTPM)
- BICC1: (immune cell enriched, 6.2 nTPM)
- B3GNT8: (group enriched, 117.8 nTPM)
- C8B: (immune cell enriched, 2.3 nTPM)
- HLA-C: (immune cell enhanced, 5.2 nTPM)
- MILR1: (immune cell enhanced, 83.1 nTPM)
- USP29: (immune cell enhanced, 1.2 nTPM)
- RIMOC1 (RAB7A interacting MON1-CCZ1 complex subunit 1): (immune cell enhanced, 26.3 nTPM)
- PMM2: (immune cell enriched, 207.1 nTPM)
- NPEPL1: (group enriched, 23.9 nTPM)
- ATXN7: (immune cell enhanced, 15.9 nTPM)
- NTRK1: (immune cell enriched, 94.9 nTPM)
- APOM: (immune cell enhanced, 3.0 nTPM)
- C5AR2: (group enriched, 17.8 nTPM)
- CD200R1L: (immune cell enriched, 85.4 nTPM)
- TEX30: (immune cell enriched, 365.7 nTPM)
- GP1BA: (immune cell enriched, 7.0 nTPM)
- ITPR2 (inositol 1,4,5-trisphosphate receptor type 2): (immune cell enhanced, 32.5 nTPM)
- GNAT2: (group enriched, 2.3 nTPM)
- GAB2: (immune cell enhanced, 13.1 nTPM)
- PNPLA1: (group enriched, 69.9 nTPM)
- MAPK9: (immune cell enriched, 16.3 nTPM)
- AMBRA1: (immune cell enhanced, 11.7 nTPM)
- HIPK2 (homeodomain interacting protein kinase 2): (immune cell enriched, 27.5 nTPM)
- BAZ2B: (group enriched, 101.9 nTPM)
- CFAP263: (immune cell enriched, 6.5 nTPM)
- PRKX (protein kinase cAMP-dependent X-linked catalytic subunit): (immune cell enhanced, 11.0 nTPM)
- NAV1: (group enriched, 3.4 nTPM)
- CRPPA: (immune cell enriched, 13.9 nTPM)
- TMEM150C: (immune cell enhanced, 2.2 nTPM)
- MT1F: (group enriched, 56.0 nTPM)
- TAFA2: (group enriched, 31.7 nTPM)
- STAM2: (immune cell enhanced, 16.9 nTPM)
- ACTR8: (immune cell enhanced, 56.4 nTPM)
- MED12L: (immune cell enhanced, 1.0 nTPM)
- HIP1: (group enriched, 9.6 nTPM)
- SLC1A2: (immune cell enhanced, 1.3 nTPM)
- ITM2A: (group enriched, 173.0 nTPM)
- PDLIM5: (immune cell enriched, 217.8 nTPM)
- ELP1 (elongator acetyltransferase complex subunit 1): (immune cell enriched, 36.7 nTPM)
- CYP7B1: (group enriched, 2.5 nTPM)
- OR6K3: (immune cell enriched, 8.2 nTPM)
- ZSCAN31: (immune cell enriched, 17.6 nTPM)
- C1QTNF2: (immune cell enriched, 1.2 nTPM)
- MALL: (group enriched, 8.2 nTPM)
- ENPP2: (immune cell enriched, 54.0 nTPM)
- SLC18A2 (solute carrier family 18 member A2): (immune cell enriched, 59.5 nTPM)
- MT-ND4: (immune cell enhanced, 13564.4 nTPM)
- TFDP1 (transcription factor Dp-1): (immune cell enriched, 32.0 nTPM)
- ANXA1 (annexin A1): (immune cell enhanced, 2824.3 nTPM)
- DENR: (immune cell enhanced, 228.7 nTPM)
- POU2F1: (immune cell enhanced, 4.5 nTPM)
- PRSS57: (immune cell enhanced, 5.9 nTPM)
- PMP22: (group enriched, 32.3 nTPM)
- SOS2: (immune cell enhanced, 8.0 nTPM)
- RHBDD2: (immune cell enhanced, 400.9 nTPM)
- ESAM: (immune cell enhanced, 8.2 nTPM)
- OR6N1: (immune cell enriched, 5.1 nTPM)
- ZNF396: (immune cell enhanced, 8.8 nTPM)
- PADI4: (group enriched, 80.1 nTPM)
- TCF23 (transcription factor 23): (immune cell enhanced, 1.5 nTPM)
- EEIG2: (immune cell enhanced, 2.9 nTPM)
- CYP4F12: (group enriched, 6.2 nTPM)
- YES1: (immune cell enriched, 20.1 nTPM)
- UGP2: (immune cell enhanced, 418.1 nTPM)
- CNTN1 (contactin 1): (immune cell enhanced, 2.5 nTPM)
- MAN2A2: (immune cell enhanced, 8.8 nTPM)
- SH3BGRL2: (immune cell enriched, 11.0 nTPM)
- ANXA2: (group enriched, 4446.3 nTPM)
- SNX21: (group enriched, 2.8 nTPM)
- RWDD2B: (immune cell enhanced, 3.1 nTPM)
- TSACC: (immune cell enriched, 15.2 nTPM)
- LHFPL2: (immune cell enhanced, 8.0 nTPM)
- TMPRSS4: (immune cell enriched, 2.0 nTPM)
- LRRC37A3: (immune cell enhanced, 2.6 nTPM)
- CCR2: (immune cell enhanced, 557.4 nTPM)
- TRAF3IP2 (TRAF3 interacting protein 2): (immune cell enhanced, 25.9 nTPM)
- PTGR2 (prostaglandin reductase 2): (immune cell enhanced, 6.2 nTPM)
- KLF5: (immune cell enriched, 24.0 nTPM)
- S1PR1: (immune cell enhanced, 1252.2 nTPM)
- ZNF620: (immune cell enhanced, 7.2 nTPM)
- AARD (alanine and arginine rich domain containing protein): (immune cell enhanced, 1.1 nTPM)
- TTC7B: (group enriched, 5.6 nTPM)
- INKA1: (group enriched, 59.8 nTPM)
- ZNF439: (immune cell enhanced, 24.1 nTPM)
- NPIPB3: (immune cell enhanced, 33.3 nTPM)
- TPSAB1 (tryptase alpha/beta 1): (immune cell enriched, 90.0 nTPM)
- IRAK3: (group enriched, 12.7 nTPM)
- SLC4A5: (immune cell enhanced, 4.0 nTPM)
- SGPP1: (immune cell enhanced, 6.9 nTPM)
- DENND11: (immune cell enriched, 1.7 nTPM)
- FUT6: (immune cell enhanced, 1.2 nTPM)
- FANCC: (immune cell enriched, 10.6 nTPM)
- LANCL3: (immune cell enriched, 3.8 nTPM)
- NUDT17: (group enriched, 8.4 nTPM)
- ATP10D: (immune cell enriched, 84.5 nTPM)
- DEPDC5: (immune cell enhanced, 34.9 nTPM)
- SNORC: (immune cell enriched, 2.5 nTPM)
- C9orf72: (group enriched, 24.3 nTPM)
- FBXO32: (group enriched, 2.9 nTPM)
- C1orf198 (chromosome 1 open reading frame 198): (immune cell enriched, 13.1 nTPM)
- BMAL2: (immune cell enhanced, 1.3 nTPM)
- FSTL1: (immune cell enriched, 12.0 nTPM)
- GPR137B: (immune cell enhanced, 17.6 nTPM)
- SLC27A2: (immune cell enriched, 63.7 nTPM)
- STAR: (immune cell enriched, 2.4 nTPM)
- CLDN5: (group enriched, 19.0 nTPM)
- MS4A4E: (immune cell enriched, 17.9 nTPM)
- SYT5: (immune cell enhanced, 1.3 nTPM)
- EFCAB7: (immune cell enhanced, 10.1 nTPM)
- TPSD1: (immune cell enriched, 2.9 nTPM)
- GCSAML: (immune cell enriched, 228.8 nTPM)
- DEGS2 (delta 4-desaturase, sphingolipid 2): (group enriched, 3.5 nTPM)
- HOXA9: (group enriched, 6.7 nTPM)
- GARIN1A: (immune cell enhanced, 1.6 nTPM)
- TRAPPC10: (immune cell enhanced, 9.7 nTPM)
- LAT2 (linker for activation of T cells family member 2): (immune cell enhanced, 873.1 nTPM)
- PHETA2: (immune cell enhanced, 20.0 nTPM)
- ZNF844: (immune cell enhanced, 3.1 nTPM)
- ANO2: (immune cell enriched, 1.3 nTPM)
- GJC1: (immune cell enhanced, 1.9 nTPM)
- KCNN3: (immune cell enhanced, 4.7 nTPM)
- ERN1: (immune cell enhanced, 17.9 nTPM)
- TTC23: (immune cell enhanced, 1.8 nTPM)
- CLC: (group enriched, 28919.8 nTPM)
- ZNRF1 (zinc and ring finger 1): (immune cell enhanced, 2.4 nTPM)
- MYO15A: (immune cell enriched, 1.4 nTPM)
- TNNT3: (immune cell enriched, 5.3 nTPM)
- TPSB2: (immune cell enriched, 5.0 nTPM)
- TMT1A: (group enriched, 94.8 nTPM)
- SLC35D1 (solute carrier family 35 member D1): (immune cell enhanced, 8.5 nTPM)
- ABHD15: (group enriched, 18.2 nTPM)
- PTMS: (immune cell enriched, 25.8 nTPM)
- L2HGDH: (immune cell enhanced, 8.7 nTPM)
- SRD5A1: (immune cell enhanced, 3.4 nTPM)
- CA8: (immune cell enriched, 76.2 nTPM)
- ZNF70: (immune cell enhanced, 1.7 nTPM)
- TRIM64B: (immune cell enriched, 83.9 nTPM)
- GON7: (immune cell enhanced, 6.3 nTPM)
- HOXA6: (immune cell enhanced, 3.1 nTPM)
- BRIP1: (immune cell enhanced, 1.0 nTPM)
- TIPARP: (immune cell enhanced, 53.6 nTPM)
- BHLHE40: (immune cell enhanced, 101.8 nTPM)
- ZC3H12C (zinc finger CCCH-type containing 12C): (immune cell enriched, 5.9 nTPM)
- PRSS3: (immune cell enriched, 159.5 nTPM)
- MCOLN1 (mucolipin TRP cation channel 1): (group enriched, 118.2 nTPM)
- FABP2: (group enriched, 1.6 nTPM)
- FRY: (group enriched, 7.7 nTPM)
- TBXAS1: (group enriched, 291.7 nTPM)
- ARHGEF37: (group enriched, 9.3 nTPM)
- ATP1B1: (immune cell enhanced, 14.7 nTPM)
- REXO5: (immune cell enriched, 87.2 nTPM)
- TRIM49D1: (immune cell enriched, 15.1 nTPM)
- IL4: (immune cell enriched, 476.8 nTPM)
- FGFR2: (group enriched, 3.0 nTPM)
- IRGM (immunity related GTPase M): (immune cell enriched, 2.3 nTPM)
- NCBP2L: (immune cell enriched, 8.2 nTPM)
- FER (FER tyrosine kinase): (immune cell enhanced, 1.3 nTPM)
- TMEM38A: (group enriched, 36.7 nTPM)
- PLAAT5: (group enriched, 5.4 nTPM)
- KATNIP: (group enriched, 14.3 nTPM)
- SMIM48: (immune cell enriched, 3.3 nTPM)
- HCAR3: (group enriched, 58.8 nTPM)
- KIF21B: (immune cell enriched, 6.0 nTPM)
- FFAR1: (immune cell enhanced, 1.0 nTPM)
- AP1M2: (immune cell enhanced, 4.3 nTPM)
- NUSAP1: (group enriched, 10.5 nTPM)
- KRT86: (immune cell enriched, 87.8 nTPM)
- LRRC74BNL: (immune cell enriched, 6.7 nTPM)
- LAPTM4B: (immune cell enhanced, 3.3 nTPM)
- COLGALT2: (immune cell enriched, 11.1 nTPM)
- AGAP4: (immune cell enhanced, 2.0 nTPM)
- NOMO1: (immune cell enhanced, 3.7 nTPM)
- PTGES: (immune cell enriched, 29.0 nTPM)
- SULT6B1: (immune cell enriched, 1.6 nTPM)
- ARMH1: (immune cell enhanced, 8.8 nTPM)
- DUSP28: (immune cell enriched, 8.8 nTPM)
- WDR35: (immune cell enriched, 2.9 nTPM)
- P2RY1: (group enriched, 6.0 nTPM)
- SLC25A51: (immune cell enriched, 16.7 nTPM)
- ASPN: (immune cell enriched, 1.8 nTPM)
- HHEX: (group enriched, 28.0 nTPM)
- CEP19: (group enriched, 50.9 nTPM)
- AP4E1: (immune cell enhanced, 2.7 nTPM)
- ZSCAN16: (immune cell enhanced, 69.2 nTPM)
- CLCN4: (group enriched, 1.7 nTPM)
- GBF1: (immune cell enhanced, 28.7 nTPM)
- KRT18: (immune cell enriched, 76.8 nTPM)
- PKP2: (group enriched, 5.6 nTPM)
- AGMO: (immune cell enhanced, 1.4 nTPM)
- QRFPR: (immune cell enhanced, 1.4 nTPM)
- SETD9: (immune cell enhanced, 5.2 nTPM)
- LUM: (immune cell enriched, 12.1 nTPM)
- TLCD2: (group enriched, 3.3 nTPM)
- DRC10: (immune cell enhanced, 1.9 nTPM)
- HTR2B: (group enriched, 1.9 nTPM)
- HDAC4: (group enriched, 32.0 nTPM)
- SEZ6: (group enriched, 1.1 nTPM)
- SLC25A33: (immune cell enhanced, 2.8 nTPM)
- RPS6KC1: (immune cell enhanced, 16.8 nTPM)
- NCCRP1: (immune cell enhanced, 1.1 nTPM)
- CPO (carboxypeptidase O): (immune cell enriched, 11.9 nTPM)
- FBLN5: (immune cell enhanced, 6.7 nTPM)
- MAPK14: (group enriched, 78.0 nTPM)
- LUZP1: (immune cell enhanced, 39.6 nTPM)
- CSF1: (group enriched, 13.2 nTPM)
- HSD17B4: (immune cell enhanced, 68.5 nTPM)
- ZNF778: (immune cell enhanced, 10.8 nTPM)
- NLRP12 (NLR family pyrin domain containing 12): (group enriched, 57.0 nTPM)
- CCSAP: (immune cell enhanced, 3.7 nTPM)
- NKAIN2: (immune cell enriched, 1.9 nTPM)
- RNF115: (immune cell enhanced, 6.3 nTPM)
- PRSS2: (group enriched, 4.1 nTPM)
- TMEM145: (group enriched, 5.0 nTPM)
- RNF11: (immune cell enhanced, 22.0 nTPM)
- S100A2: (immune cell enhanced, 10.2 nTPM)
- ACSS3 (acyl-CoA synthetase short chain family member 3): (group enriched, 7.1 nTPM)
- FHL2: (immune cell enhanced, 5.1 nTPM)
- SENP7: (immune cell enhanced, 42.0 nTPM)
- NPC2: (group enriched, 671.5 nTPM)
- SYTL3: (immune cell enriched, 232.8 nTPM)
- DYNC2LI1: (immune cell enhanced, 15.2 nTPM)
- KIF3A (kinesin family member 3A): (immune cell enriched, 68.3 nTPM)
- GTF2A1: (immune cell enhanced, 7.4 nTPM)
- SACK1G: (immune cell enhanced, 1.1 nTPM)
- ALOX12B (arachidonate 12-lipoxygenase, 12R type): (immune cell enriched, 4.3 nTPM)
- CFD: (immune cell enhanced, 1712.8 nTPM)
- MAML3: (immune cell enhanced, 5.7 nTPM)
- EMILIN2: (immune cell enhanced, 5.5 nTPM)
- CEMP1: (immune cell enriched, 1.9 nTPM)
- PDGFA: (immune cell enhanced, 9.5 nTPM)
- OXER1: (group enriched, 73.5 nTPM)
- OR2I1: (immune cell enriched, 1.3 nTPM)
- ALOX5AP: (group enriched, 9738.9 nTPM)
- SORBS1: (immune cell enriched, 6.1 nTPM)
- ALAS1 (5'-aminolevulinate synthase 1): (immune cell enhanced, 234.4 nTPM)
- TFR2: (group enriched, 2.5 nTPM)
- MBOAT7: (group enriched, 157.4 nTPM)
- SLC45A3: (immune cell enriched, 40.6 nTPM)
- HOXA10: (group enriched, 8.4 nTPM)
- CCDC181: (immune cell enriched, 1.0 nTPM)
- KREMEN1 (kringle containing transmembrane protein 1): (group enriched, 1.3 nTPM)
- TMEM154: (group enriched, 36.8 nTPM)
- SMPDL3A (sphingomyelin phosphodiesterase acid like 3A): (immune cell enriched, 81.1 nTPM)
- NFIL3: (group enriched, 58.0 nTPM)
- TRIM37: (immune cell enhanced, 30.5 nTPM)
- AKAP12: (immune cell enriched, 37.3 nTPM)
- CACNA1D: (immune cell enriched, 3.7 nTPM)
- TINCR: (immune cell enhanced, 3.1 nTPM)
- RHEX: (immune cell enriched, 1318.2 nTPM)
- ARL5A: (immune cell enriched, 88.6 nTPM)
- TMEM213: (immune cell enhanced, 2.1 nTPM)
- C7orf25: (immune cell enhanced, 37.9 nTPM)
- GPR143: (immune cell enriched, 3.1 nTPM)
- MMP25 (matrix metallopeptidase 25): (group enriched, 18.3 nTPM)
- ERI2: (immune cell enriched, 13.8 nTPM)
- C19orf47: (immune cell enhanced, 29.3 nTPM)
- SFXN1: (immune cell enhanced, 99.5 nTPM)
- RUSC2: (immune cell enriched, 3.1 nTPM)
- ZNF273: (immune cell enhanced, 2.3 nTPM)
- GPRC5A: (immune cell enriched, 3.6 nTPM)
- PF4V1: (group enriched, 12.5 nTPM)
- OOSP4A: (immune cell enriched, 7.5 nTPM)
- INPP5A: (immune cell enriched, 6.7 nTPM)
- GPAT3: (immune cell enhanced, 183.2 nTPM)
- ZNF608: (immune cell enhanced, 2.5 nTPM)
- SPECC1: (immune cell enhanced, 41.1 nTPM)
- KCNK6 (potassium two pore domain channel subfamily K member 6): (immune cell enhanced, 26.2 nTPM)
- HSD3B7: (group enriched, 61.4 nTPM)
- GCNT2: (immune cell enhanced, 1.9 nTPM)
- MT-ND1: (immune cell enhanced, 9528.1 nTPM)
- TRAT1: (immune cell enhanced, 396.7 nTPM)
- PPBP: (group enriched, 287.2 nTPM)
- NLK: (immune cell enriched, 30.0 nTPM)
- LIMS4: (immune cell enriched, 4.0 nTPM)
- CLEC1B: (immune cell enhanced, 15.6 nTPM)
- SCCPDH: (immune cell enriched, 875.3 nTPM)
- XK (X-linked Kx blood group antigen, Kell and VPS13A binding protein): (group enriched, 10.2 nTPM)
- UBR4: (immune cell enhanced, 39.8 nTPM)
- CCDC61: (immune cell enriched, 6.5 nTPM)
- PGBD1: (immune cell enhanced, 1.8 nTPM)
- NCF4 (neutrophil cytosolic factor 4): (group enriched, 658.7 nTPM)
- FRYL: (immune cell enriched, 13.3 nTPM)
- MAFG: (immune cell enhanced, 12.3 nTPM)
- TLE4 (TLE family member 4, transcriptional corepressor): (immune cell enhanced, 22.0 nTPM)
- RBM44: (immune cell enriched, 1.3 nTPM)
- MAP3K4: (immune cell enhanced, 31.8 nTPM)
- CAVIN2: (group enriched, 48.8 nTPM)
- MFAP5: (immune cell enhanced, 3.0 nTPM)
- FUT1: (immune cell enhanced, 1.3 nTPM)
- ITGB3 (integrin subunit beta 3): (group enriched, 5.6 nTPM)
- OR10H5: (immune cell enhanced, 1.2 nTPM)
- TNFSF10: (group enriched, 266.3 nTPM)
- SLC12A4: (immune cell enhanced, 2.7 nTPM)
- PIM1: (immune cell enhanced, 322.5 nTPM)
- CLEC4A: (group enriched, 227.9 nTPM)
- SPART: (immune cell enriched, 173.2 nTPM)
- SPSB1: (immune cell enhanced, 1.2 nTPM)
- GNAZ: (immune cell enhanced, 1.0 nTPM)
- DPEP2: (group enriched, 411.4 nTPM)
- CNR2: (group enriched, 49.2 nTPM)
- LOC128125814: (group enriched, 9.6 nTPM)
- PGD: (group enriched, 1064.8 nTPM)
- ANKRD28: (immune cell enriched, 17.1 nTPM)
- STK32C: (immune cell enhanced, 55.5 nTPM)
- GSR: (immune cell enhanced, 32.3 nTPM)
- UPB1: (group enriched, 2.1 nTPM)
- GMCL1: (immune cell enhanced, 93.6 nTPM)
- THSD7A: (immune cell enriched, 5.3 nTPM)
- HLX: (immune cell enhanced, 66.9 nTPM)
- SGSM2: (immune cell enriched, 7.1 nTPM)
- LTBP1: (immune cell enriched, 3.2 nTPM)
- B3GALNT1: (group enriched, 8.8 nTPM)
- PIK3R6: (group enriched, 22.0 nTPM)
- SLC24A3: (group enriched, 5.7 nTPM)
- PGPEP1: (immune cell enhanced, 28.2 nTPM)
- SPATA4: (immune cell enriched, 1.2 nTPM)
- TREX2: (group enriched, 2.1 nTPM)
- LINGO3: (group enriched, 1.3 nTPM)
- H2BC9: (immune cell enhanced, 18.4 nTPM)
- SLC52A3: (immune cell enhanced, 2.0 nTPM)
- CYP4F2: (immune cell enriched, 8.1 nTPM)
- BCAN: (immune cell enriched, 7.8 nTPM)
- TLDC2: (immune cell enriched, 4.7 nTPM)
- ZNF654: (immune cell enhanced, 9.7 nTPM)
- TUFT1 (tuftelin 1): (immune cell enhanced, 5.2 nTPM)
- CDK15: (group enriched, 1.9 nTPM)
- ANKRD55: (group enriched, 23.1 nTPM)
- SMAD7: (immune cell enhanced, 4.5 nTPM)
- PRELID2: (immune cell enriched, 24.4 nTPM)
- GPR34: (group enriched, 326.2 nTPM)
- BEND2 (BEN domain containing 2): (immune cell enhanced, 2.5 nTPM)
- PYCARD: (group enriched, 588.9 nTPM)
- SEMA7A: (group enriched, 1.8 nTPM)
- YRDC: (immune cell enriched, 8.8 nTPM)
- KRABD2 (KRAB domain containing 2): (immune cell enhanced, 10.1 nTPM)
- ATP8B4: (immune cell enhanced, 15.3 nTPM)
- KIF24: (immune cell enriched, 3.0 nTPM)
- AREG: (group enriched, 11.0 nTPM)
- OR14J1: (immune cell enhanced, 1.0 nTPM)
- RAVER2: (immune cell enriched, 6.2 nTPM)
- FAH: (immune cell enhanced, 33.3 nTPM)
- OLIG1: (group enriched, 12.1 nTPM)
- PRELP: (immune cell enhanced, 1.1 nTPM)
- SOCS1: (immune cell enhanced, 13.8 nTPM)
- GDPD5: (immune cell enhanced, 7.7 nTPM)
- LDHD: (immune cell enhanced, 11.0 nTPM)
- FAM110A: (group enriched, 546.1 nTPM)
- ERBB3: (immune cell enhanced, 1.0 nTPM)
- SMAD5: (immune cell enhanced, 92.2 nTPM)
- KCNK7: (group enriched, 2.1 nTPM)
- TIE1: (group enriched, 2.2 nTPM)
- KCNJ14: (immune cell enhanced, 1.0 nTPM)
- CHDH (choline dehydrogenase): (group enriched, 3.0 nTPM)
- BMP6: (immune cell enhanced, 1.1 nTPM)
- OR2A7: (immune cell enriched, 12.2 nTPM)
- ENSG00000282988: (group enriched, 17.0 nTPM)
- WDR31: (immune cell enhanced, 1.5 nTPM)
- FMN1: (immune cell enhanced, 1.3 nTPM)
- OR14L1: (immune cell enriched, 5.3 nTPM)
- NALCN: (immune cell enriched, 2.5 nTPM)
- MYO15B (myosin XVB): (immune cell enhanced, 1.1 nTPM)
- DGCR6: (immune cell enhanced, 10.5 nTPM)
- MACIR: (immune cell enriched, 37.8 nTPM)
- ASRGL1: (immune cell enhanced, 279.2 nTPM)
- HYAL3: (group enriched, 33.2 nTPM)
- C3AR1: (group enriched, 902.8 nTPM)
- KRT26 (keratin 26): (group enriched, 2.1 nTPM)
- SAMD13: (immune cell enriched, 12.5 nTPM)
- KIT: (group enriched, 16.1 nTPM)
- ZNF521: (group enriched, 11.4 nTPM)
- AZIN2: (group enriched, 6.5 nTPM)
- RGS13: (immune cell enriched, 6.9 nTPM)
- PTGDR2: (group enriched, 178.8 nTPM)
- OOSP3: (immune cell enriched, 5.4 nTPM)
- GNG11 (G protein subunit gamma 11): (group enriched, 20.5 nTPM)
- BLZF1: (immune cell enhanced, 85.9 nTPM)
- RASSF1: (immune cell enhanced, 258.5 nTPM)
- MSH5: (immune cell enhanced, 2.5 nTPM)
- ADCY4: (immune cell enriched, 2.9 nTPM)
- GNAQ: (immune cell enhanced, 26.9 nTPM)
- IMPACT: (immune cell enhanced, 66.2 nTPM)
- SNTN: (immune cell enhanced, 1.0 nTPM)
- H1-2: (group enriched, 259.2 nTPM)
- ADGRE1: (immune cell enhanced, 166.6 nTPM)
- CSF2RB: (group enriched, 239.1 nTPM)
- PKD2: (immune cell enhanced, 1.4 nTPM)
- ATF3: (immune cell enhanced, 6.5 nTPM)
- GTPBP2: (immune cell enhanced, 5.4 nTPM)
- MBTD1: (immune cell enhanced, 2.6 nTPM)
- EPN2: (group enriched, 13.4 nTPM)
- NAALADL1: (immune cell enhanced, 183.1 nTPM)
- RAB44: (group enriched, 10.6 nTPM)
- CTSB: (group enriched, 389.7 nTPM)
- HES2 (hes family bHLH transcription factor 2): (group enriched, 2.7 nTPM)
- SPAG9: (group enriched, 9.2 nTPM)
- WIPI1: (group enriched, 114.9 nTPM)
- RAB32: (immune cell enhanced, 86.6 nTPM)
- PGLYRP3: (group enriched, 8.4 nTPM)
- TEX101: (immune cell enriched, 55.7 nTPM)
- BSDC1: (immune cell enhanced, 37.4 nTPM)
- SLITRK4: (immune cell enhanced, 11.7 nTPM)
- GPR84: (group enriched, 9.1 nTPM)
- CTTN: (immune cell enhanced, 1.2 nTPM)
- EYS: (immune cell enhanced, 1.1 nTPM)
- WRAP53: (immune cell enhanced, 34.2 nTPM)
- GHRL (ghrelin and obestatin prepropeptide): (group enriched, 17.6 nTPM)
- SLC2A10: (immune cell enriched, 20.8 nTPM)
- KIAA1614: (immune cell enhanced, 1.0 nTPM)
- TPM1: (immune cell enhanced, 48.9 nTPM)
- SRPK1: (immune cell enhanced, 61.1 nTPM)
- CPA3: (immune cell enriched, 1120.0 nTPM)
- CHPT1: (group enriched, 36.8 nTPM)
- SPARC: (group enriched, 10.4 nTPM)
- MITF: (group enriched, 5.9 nTPM)
- DCUN1D2: (immune cell enriched, 11.2 nTPM)
- DCN: (immune cell enriched, 24.5 nTPM)
- C8orf44-SGK3: (immune cell enhanced, 31.0 nTPM)
- PCDH9 (protocadherin 9): (group enriched, 4.5 nTPM)
- EFHC2: (group enriched, 16.3 nTPM)
- PGBD4: (immune cell enhanced, 3.8 nTPM)
- C19orf44: (immune cell enhanced, 3.2 nTPM)
- MTARC2: (immune cell enriched, 14.2 nTPM)
- THADA: (immune cell enhanced, 17.5 nTPM)
- RSAD2 (radical S-adenosyl methionine domain containing 2): (group enriched, 30.6 nTPM)
- CD274: (immune cell enhanced, 6.7 nTPM)
- CYP11A1: (immune cell enriched, 10.3 nTPM)
- ABHD5: (immune cell enhanced, 68.2 nTPM)
- E2F2: (immune cell enhanced, 4.1 nTPM)
- FAM110D (family with sequence similarity 110 member D): (immune cell enhanced, 1.2 nTPM)
- SLC38A3: (immune cell enhanced, 2.8 nTPM)
- DLC1: (group enriched, 4.3 nTPM)
- H4C11 (H4 clustered histone 11): (immune cell enriched, 81.5 nTPM)
- UBN2: (immune cell enriched, 8.4 nTPM)
- LCN2 (lipocalin 2): (group enriched, 9.7 nTPM)
- GATA2: (immune cell enriched, 567.4 nTPM)
- DHRS9: (group enriched, 259.3 nTPM)
- S100P: (group enriched, 1796.7 nTPM)
- PERP: (immune cell enriched, 40.0 nTPM)
- TINAGL1: (immune cell enhanced, 2.0 nTPM)
- SRRM2 (serine/arginine repetitive matrix 2): (immune cell enhanced, 85.7 nTPM)
- CABP5: (immune cell enhanced, 1.5 nTPM)
- ZNF12: (immune cell enriched, 8.7 nTPM)
- STX7: (group enriched, 53.6 nTPM)
- CACFD1: (immune cell enhanced, 3.8 nTPM)

Gene class: Elevated expression in basophil (blood cell)
